Disease: thyroid cancer
Species: Drosophila melanogaster
Database: Alliance of Genome Resources disease annotations
Description: An endocrine gland cancer located in the thyroid gland located in the neck below the thyroid cartilage.
Identifier: DOID:1781
Synonyms: cancer of the thyroid; cancer of thyroid; malignant neoplasm of thyroid gland; malignant tumour of thyroid gland; thyroid cancers; thyroid gland cancer
Parent terms: is a endocrine gland cancer; is a Thyroid Neoplasms
Child terms with annotated genes: thyroid gland carcinoma (41)
Evidence codes: IEA electronic annotation

Associated genes (2):
- mt:ATPase6 (mitochondrial ATPase subunit 6): implicated via orthology, IEA based on ATP6 (Sce)
- rl (rolled): marker via orthology, IEA based on MAPK1 (Hsa)

Further genes annotated to more specific terms (41):
arm, Cat, CatB, CG11779, CG32409, CG8064, CycD, fs(1)h, hiw, Mipp1, Mipp2, Myc, ND-B16.6, p53, pan, Pc, Pka-R1, Prosbeta1, Pten, Ptp10D, Ptp4E, Pvr, Raf, RapGAP1, Ras85D,
Ret, run, RunxA, RunxB, scro, shg, tefu, Tm2, trr, usp, Vha16-1, Vha16-2, Vha16-3, Vha16-4, Vha16-5, XRCC1
